# inositol biosynthetic process

Organism: Drosophila melanogaster
Source: Gene Ontology annotations
Aspect: biological process
Evidence codes: IBA biological aspect of ancestor; IEA electronic annotation; ISS sequence or structural similarity

The chemical reactions and pathways resulting in the formation of inositol, 1,2,3,4,5,6-cyclohexanehexol, a growth factor for animals and microorganisms.

Genes annotated directly (1):
- Inos (myo-inositol-1-phosphate synthase): involved in, IEA; IBA; ISS PMID:11121586

Genes annotated directly: involved in, IEA (7):
CG15743, CG17026, CG17027, CG17028, CG17029, CG9389, CG9391

Identifier: GO:0006021
Synonyms: inositol anabolism; inositol biosynthesis; inositol formation; inositol synthesis; vitamin Bh biosynthesis; vitamin Bh biosynthetic process
Parent terms: is a inositol metabolic process; is a polyol biosynthetic process
